# ESR1

Organism: Homo sapiens
Source: Harmonizome dataset MotifMap Predicted Transcription Factor Targets
Set type: transcription factor
Association: target gene-transcription factor associations predicted using known transcription factor binding site motifs
Measurement: association by computational motif search

estrogen receptor 1. This gene encodes an estrogen receptor, a ligand-activated transcription factor composed of several domains important for hormone binding, DNA binding, and activation of transcription. The protein localizes to the nucleus where it may form a homodimer or a heterodimer with estrogen receptor 2. Estrogen and its receptors are essential for sexual development and reproductive function, but also play a role in other tissues such as bone. Estrogen receptors are also involved in pathological processes including breast cancer, endometrial cancer, and osteoporosis. Alternative promoter usage and alternative splicing result in dozens of transcript variants, but the full-length nature of many of these variants has not been determined. [provided by RefSeq, Mar 2014] (NCBI Entrez Gene Database, 2099)

Genes (25):
- HSPB7 (heat shock protein family B (small) member 7)
- STAU2-AS1 (STAU2 antisense RNA 1)
- MICOS10-NBL1 (MICOS10-NBL1 readthrough)
- CAV1 (caveolin 1)
- SLC25A41 (solute carrier family 25 member 41)
- CAMTA1 (calmodulin binding transcription activator 1)
- CLEC11A (C-type lectin domain containing 11A)
- FBXO40 (F-box protein 40)
- ITGA5 (integrin subunit alpha 5)
- EFNB3 (ephrin B3)
- MICOS10 (mitochondrial contact site and cristae organizing system subunit 10)
- ACADVL (acyl-CoA dehydrogenase very long chain)
- MED12 (mediator complex subunit 12)
- CRYZ (crystallin zeta)
- ADGRB2 (adhesion G protein-coupled receptor B2)
- TMED9 (transmembrane p24 trafficking protein 9)
- UBE2R2 (ubiquitin conjugating enzyme E2 R2)
- BICC1 (BicC family RNA binding protein 1)
- KAT6B (lysine acetyltransferase 6B)
- TSPOAP1-AS1 (TSPOAP1, SUPT4H1 and RNF43 antisense RNA 1)
- MAP2K7 (mitogen-activated protein kinase kinase 7)
- PPARA (peroxisome proliferator activated receptor alpha)
- CISH (cytokine inducible SH2 containing protein)
- STAT5A (signal transducer and activator of transcription 5A)
- PHACTR1 (phosphatase and actin regulator 1)
